GO term: laminin-121 trimer
Species: Rattus norvegicus
Database: Gene Ontology annotations
Description: A laminin complex composed of alpha1, beta2 and gamma1 polypeptide chains.
Identifier: GO:0005608
Synonyms: laminin-121 complex; laminin-3 complex
Parent terms: is a laminin trimer
Aspect: cellular component
Evidence codes: IEA electronic annotation; ISO sequence orthology

Genes annotated directly (3):
- Lamc1 (laminin subunit gamma 1): part of, IEA
- Lama1 (laminin subunit alpha 1): part of, IEA; ISO
- Lamb2 (laminin subunit beta 2): part of, IEA; ISO
